protein/peptide distribution: abnormal (ethanol)
Saccharomyces cerevisiae S288C, Saccharomyces Genome Database phenotype annotations

Parent terms: is a protein/peptide distribution: abnormal

Genes whose perturbation gives this phenotype (4):
- FAB1 (1-phosphatidylinositol-3-phosphate 5-kinase): null, classical genetics, Cti6p mislocalizes to cytoplasm in ethanol medium PMID:23733183
- YAK1 (serine/threonine protein kinase YAK1): null, classical genetics, cytoplasmic levels are reduced while nuclear levels are increased PMID:11134339
- ZDS1 (Zds1p): null, classical genetics, cytoplasmic levels are reduced while nuclear levels are increased PMID:11134339; overexpression, classical genetics, cytoplasmic levels are increased, while nuclear levels are decreased PMID:11134339
- ZNF1 (DNA-binding domain containing protein): null, classical genetics, nonfermentable carbon source, only 70% of cells display localization of Oxa1p to mitochondria during respiratory growth, as compar PMID:25673751
